Organism: Homo sapiens
Source: Orphanet rare diseases and associated genes

Associated genes (1):
- LMBR1 (limb development membrane protein 1): disease-causing germline mutation(s), PMID:24456159

Disease: Laurin-Sandrow syndrome
Laurin-Sandrow syndrome (LSS) is characterised by complete polysyndactyly of the hands, mirror feet and nose anomalies (hypoplasia of the nasal alae and short columella), often associated with ulnar and/or fibular duplication (and sometimes tibial agenesis). It has been described in less than 20 cases. Some cases with the same clinical signs but without nasal defects have also been reported, and may represent the same entity. The etiology of LSS is unknown. Different modes of inheritance have been suggested.
Identifier: ORPHA:2378
Parent terms: is a Syndrome with limb duplication, polydactyly, syndactyly, and/or hyperphalangy
